Organism: Homo sapiens
Source: Rat Genome Database disease ontology annotations
Evidence codes: IAGP association of genotype and phenotype

Genes annotated directly (1):
- IRF7 (interferon regulatory factor 7): IAGP from ClinVar; IAGP from OMIM; IAGP from ClinVar PMID:16199547; 4 more

Disease: immunodeficiency 39
A primary immunodeficiency disease characterized by impaired interferon I and III production in response to influenza virus infection that has material basis in homozygous or compond heterozygous mutation in the IRF7 gene on chromosome 11p15.5.
Identifier: DOID:0111969
Synonyms: IMD39; IRF7-RELATED CONDITION
Parent terms: is a autosomal dominant disease; is a primary immunodeficiency disease
